Organism: Drosophila melanogaster
Source: Gene Ontology annotations
Aspect: biological process
Evidence codes: IMP mutant phenotype

Genes annotated directly (1):
- Charon (charon): involved in, IMP PMID:27631699

Further genes annotated to more specific terms (100):
ac, akirin, asRNA:CR11538, bam, casp, CG17985, CG4325, CG4968, CG8046, Cul1, CYLD, dgrn, Diap2, dlg1, dnr1, Dredd, Drice, Dro, eIF3f1, Eip75B, Fadd, flfl, GILT1, GILT2, Gprk2,
grass, hemo, His2Av, hyd, IKKbeta, imd, kay, key, lncRNA:CR33942, lola, LUBEL, lwr, MED25, mir-275, mir-277, mir-310, mir-311, mir-312, mir-313, mir-317, mir-34, mir-981, mir-9a, Myc, Npc2a,
Npc2e, Npc2h, nub, otu, Parp1, PGRP-LA, PGRP-LB, PGRP-LC, PGRP-LF, PGRP-SA, PGRP-SC1a, PGRP-SC1b, PGRP-SC2, PGRP-SD, pirk, Pli, pnr, Pp4-19C, PPP4R2r, psh, Ptip, puc, puf, Rassf, Rel,
scny, SH3PX1, sick, SkpA, Slmap, slmb, smog, SPE, sphe, Spt6, spz, Su(var)2-10, Tab2, Tak1, TM9SF2, TM9SF4, Traf6, trbd, Uba3, Ubc4, UbcE2M, ush, Usp2, velo, wisp

GO term: regulation of defense response to bacterium
Any process that modulates the frequency, rate or extent of defense response to bacterium.
Identifier: GO:1900424
Synonyms: regulation of defence response to bacteria; regulation of defence response to bacterium; regulation of defense response to bacteria
Parent terms: is a regulation of response to biotic stimulus; is a regulation of defense response; is a regulation of response to external stimulus
Regulates: regulates defense response to bacterium
Child terms with annotated genes: negative regulation of defense response to bacterium (48); positive regulation of defense response to bacterium (54)
